lamellar body membrane (GO:0097232)
Homo sapiens, miEAA, GO Annotations indirect mature

microRNAs (5):
hsa-miR-20a-5p, hsa-miR-335-5p, hsa-miR-409-5p, hsa-miR-92a-3p, hsa-miR-92b-3p
